GO term: regulation of exosomal secretion
Species: Rattus norvegicus
Database: Gene Ontology annotations
Description: Any process that modulates the frequency, rate or extent of exosomal secretion.
Identifier: GO:1903541
Synonyms: regulation of exosomal secretory pathway; regulation of extracellular vesicular exosome secretion; regulation of secretion of exosome
Parent terms: is a regulation of exocytosis
Regulates: regulates exosomal secretion
Child terms with annotated genes: negative regulation of exosomal secretion (4); positive regulation of exosomal secretion (16)
Aspect: biological process
Evidence codes: ISO sequence orthology

Shown not to apply (2):
- Chmp3 (charged multivesicular body protein 3): involved in, ISO
- Chmp6 (charged multivesicular body protein 6): involved in, ISO

Further genes annotated to more specific terms (18):
Atp13a2, Atp9a, Chmp2a, Hgs, Myo5b, Pdcd6ip, Prkn, Rab7a, Sdc1, Sdc4, Sdcbp, Smpd3, Snf8, Stam, Tsg101, Ube2m, Vps4a, Vps4b
